eclampsia
Homo sapiens, Alliance of Genome Resources disease annotations

A pre-eclampsia characterized by the presence of seizures.

Identifier: DOID:13593
Synonyms: eclampsia in puerperium; eclampsias; postpartum eclampsia
Parent terms: is a pre-eclampsia
Evidence codes: IEA electronic annotation

Associated genes (1):
- IL6 (interleukin 6): implicated via orthology, IEA based on Il6 (Rno)
